rRNA processing
Saccharomyces cerevisiae S288C, Gene Ontology annotations

Any process involved in the conversion of a primary ribosomal RNA (rRNA) transcript into one or more mature rRNA molecules.

Identifier: GO:0006364
Parent terms: is a RNA processing; is a rRNA metabolic process; part of ribosome biogenesis
Child terms with annotated genes: rRNA modification (97); maturation of 5.8S rRNA (105); maturation of LSU-rRNA (71); endonucleolytic cleavage of tricistronic rRNA transcript (SSU-rRNA, 5.8S rRNA, LSU-rRNA) (63); maturation of 5S rRNA (2); rRNA 5'-end processing (40); maturation of SSU-rRNA (135); rRNA 3'-end processing (23); snoRNA release from pre-rRNA (1)
Aspect: biological process
Evidence codes: IBA biological aspect of ancestor; IDA direct assay; IEA electronic annotation; IGI genetic interaction; IMP mutant phenotype; IPI physical interaction; TAS traceable author statement

Genes annotated directly (94):
- BFR2 (rRNA-processing protein BFR2): involved in, IMP PMID:15590835
- BUD23 (18S rRNA (guanine1575-N7)-methyltransferase): involved in, IBA; IEA
- BUD27 (prefoldin-like protein): acts upstream of or within, IMP PMID:32503921
- CBF5 (pseudouridine synthase CBF5): involved in, IMP PMID:9472021
- CGR1 (Cgr1p): involved in, IDA PMID:11932453
- CIC1 (Cic1p): involved in, IDA PMID:27643814
- DBP2 (DEAD-box ATP-dependent RNA helicase DBP2): involved in, IMP PMID:11585918; IBA
- DBP8 (ATP-dependent RNA helicase DBP8): involved in, IBA; IEA
- DRS1 (putative ATP-dependent RNA helicase): involved in, IMP PMID:1454790; IEA
- EBP2 (Ebp2p): involved in, IMP PMID:10849420; IBA
- EMG1 (18S rRNA pseudouridine methyltransferase): involved in, IMP PMID:11694595
- ENP1 (snoRNA-binding rRNA-processing protein ENP1): involved in, IMP PMID:12527778; IPI with NOP1 PMID:12527778; IBA
- ERB1 (ribosome biogenesis protein ERB1): involved in, IMP PMID:11522832; IDA PMID:18448671; IEA
- ESF1 (pre-rRNA-processing protein ESF1): involved in, IMP PMID:15056729; IEA; IBA
- GRC3 (polynucleotide 5'-hydroxyl-kinase): involved in, IMP PMID:12837249
- HAS1 (ATP-dependent RNA helicase HAS1): involved in, IMP PMID:15242642
- HCA4 (RNA-dependent ATPase HCA4): involved in, IMP PMID:16209945; IBA
- IMP3 (snoRNA-binding rRNA-processing protein IMP3): involved in, IDA PMID:23980203; IBA
- IMP4 (snoRNA-binding rRNA-processing protein IMP4): involved in, IDA PMID:23980203; IEA; IBA
- IPI1 (Ipi1p): involved in, IMP PMID:14759368; IBA
- IPI3 (chromatin-binding/pre-rRNA-processing protein IPI3): involved in, IMP PMID:14759368; IBA
- JJJ1 (Jjj1p): involved in, IMP PMID:20368619
- KRR1 (ribosome biosynthesis protein KRR1): involved in, IMP PMID:11996121; IEA
- LSM2 (Sm-like protein LSM2): involved in, IMP PMID:12438310
- LSM3 (U4/U6-U5 snRNP complex subunit LSM3): involved in, IMP PMID:12438310
- LSM4 (U6 snRNA complex subunit LSM4): involved in, IMP PMID:12438310
- LSM5 (RNA-binding protein LSM5): involved in, IMP PMID:12438310
- LSM6 (U4/U6-U5 snRNP complex subunit LSM6): involved in, IMP PMID:12438310
- LSM7 (Sm-like protein LSM7): involved in, IMP PMID:12438310
- LSM8 (U4/U6-U5 snRNP complex subunit LSM8): involved in, IMP PMID:12438310
- MOT1 (DNA-binding ATPase): involved in, IMP PMID:17296733
- MRT4 (ribosome assembly factor MRT4): involved in, IMP PMID:12837249; IBA
- NGL2 (RNA exonuclease): involved in, IMP PMID:12358428
- NHP2 (snoRNA-binding protein NHP2): involved in, IMP PMID:9843512
- NME1 (ncRNA): involved in, IMP PMID:8247008; IMP PMID:8290578; IDA PMID:8602511; IEA
- NOC3 (Noc3p): involved in, IDA PMID:12110182
- NOC4 (ribosome biosynthesis protein NOC4): involved in, IMP PMID:12446671
- NOG1 (putative GTPase NOG1): involved in, IMP PMID:12773575
- NOP1 (rRNA methyltransferase NOP1): involved in, IMP PMID:1825809; IEA
- NOP10 (snoRNP complex protein NOP10): involved in, IMP PMID:9843512
- NOP14 (snoRNA-binding rRNA-processing protein NOP14): involved in, IMP PMID:11694595
- NOP15 (rRNA-binding ribosome biosynthesis protein NOP15): involved in, IDA PMID:27643814
- NOP53 (Nop53p): involved in, IMP PMID:16128814; IBA
- NOP56 (snoRNP complex protein NOP56): involved in, IMP PMID:10733567
- NOP58 (RNA-processing protein NOP58): involved in, IDA PMID:9632712
- NOP7 (mRNA-binding ribosome synthesis protein NOP7): involved in, IDA PMID:18448671
- NSR1 (Nsr1p): involved in, TAS PMID:10690410
- PAF1 (Paf1p): involved in, IMP PMID:20299458
- PIH1 (Pih1p): involved in, IGI with NOP58 PMID:15670595; IMP PMID:15670595; IBA
- POL5 (DNA-directed DNA polymerase): involved in, IDA PMID:31745560
- POP1 (ribonuclease P/MRP protein subunit POP1): involved in, IMP PMID:7926742
- POP3 (Pop3p): involved in, IMP PMID:9029160; IEA; IBA
- POP4 (RNase P/RNase MRP complex subunit): involved in, IMP PMID:9085845; IBA
- POP5 (RNA-binding protein POP5): acts upstream of or within, IDA PMID:11413139 | involved in, IMP PMID:9620854; IBA
- POP6 (ribonuclease P/MRP protein subunit POP6): involved in, IMP PMID:9620854
- POP7 (ribonuclease P/MRP protein subunit POP7): involved in, IMP PMID:9618478; IMP PMID:9620854
- PRP43 (DEAH-box ATP-dependent RNA helicase PRP43): involved in, IMP PMID:16227579; IMP PMID:16382144
- PWP1 (rRNA-processing protein PWP1): involved in, IMP PMID:15588312; IEA
- RAT1 (ssRNA exonuclease RAT1): involved in, IMP PMID:11142370; IGI with XRN1 PMID:9488433; IMP PMID:9488433
- RCL1 (rRNA-processing endoribonuclease): acts upstream of or within, IDA PMID:10790377
- REA1 (AAA family ATPase midasin): involved in, IMP PMID:12837249
- REX4 (putative 3'-5' exonuclease): involved in, IGI with RRP5 PMID:12364601; IEA
- RIX1 (Rix1p): involved in, IMP PMID:14759368; IBA
- RNT1 (ribonuclease III): involved in, IMP PMID:17991894; IEA; IBA
- RPL3 (60S ribosomal protein uL3 RPL3): involved in, IMP PMID:26826131
- RPL30 (60S ribosomal protein eL30 RPL30): involved in, IMP PMID:9121443; IEA
- RPL33A (60S ribosomal protein eL33 RPL33A): involved in, IMP PMID:17548477
- RPP1 (RNA-binding RNA processing protein RPP1): involved in, IMP PMID:9353260; IMP PMID:9620854
- RRP1 (Rrp1p): involved in, IMP PMID:3549696; IEA
- RRP17 (rRNA-processing protein RRP17): involved in, IMP PMID:12837249
- RRP3 (RNA-dependent ATPase RRP3): involved in, IBA; IEA
- RRP36 (rRNA-processing protein RRP36): involved in, IMP PMID:20038530
- RRP5 (Rrp5p): involved in, TAS PMID:14624448; IEA
- RRP7 (Rrp7p): involved in, IGI with RPS27B PMID:9271380; IGI with RPS27A PMID:9271380; IMP PMID:9271380; IBA
- RRP8 (25S rRNA (adenine645-N1)-methyltransferase): involved in, IGI with GAR1 PMID:10864042; IMP PMID:10864042
- RVB2 (RuvB family ATP-dependent DNA helicase reptin): involved in, IMP PMID:11604509
- SEN1 (DNA/RNA helicase SEN1): involved in, IMP PMID:9365256
- SNM1 (Snm1p): involved in, IMP PMID:10523674; IGI with NME1 PMID:7958920
- SNR30 (ncRNA): involved in, IMP PMID:14749391; IMP PMID:8455623
- SQS1 (Sqs1p): involved in, IGI with LTV1 PMID:19927118
- SRD1 (Srd1p): involved in, IGI with RRP1 PMID:2179050
- SSB1 (Hsp70 family ATPase SSB1): involved in, IGI with SSB2 PMID:20368619; IEA
- SSB2 (Hsp70 family ATPase SSB2): involved in, IGI with SSB1 PMID:20368619; IEA
- SSZ1 (ribosome-associated complex protein SSZ1): involved in, IMP PMID:20368619
- TIF6 (translation initiation factor 6): involved in, IGI with SDO1 PMID:17353896
- TMA64 (Tma64p): involved in, IPI with NOP1 PMID:14759368
- UTP11 (rRNA-processing protein UTP11): involved in, IMP PMID:12068309; IEA
- UTP14 (Utp14p): involved in, IEA; IBA
- UTP15 (snoRNA-binding rRNA-processing protein UTP15): involved in, IEA; IBA
- UTP21 (rRNA-processing protein UTP21): involved in, IGI with STI1 PMID:19150991; IEA; IBA
- UTP22 (rRNA-processing protein UTP22): involved in, IMP PMID:12837249; IBA
- XRN1 (chromatin-binding exonuclease XRN1): involved in, IGI with RAT1 PMID:9488433; IMP PMID:9488433
- YTM1 (Ytm1p): involved in, IDA PMID:18448671
- ZUO1 (zuotin): involved in, IMP PMID:20368619

Genes annotated directly: involved in, IBA (14):
YCR087C-A, GBP2, DBP3, HRB1, RNP1, RPS7B, RPS7A, NCL1, SBP1, NSA1, RPS27A, RPS27B, MRD1, RRT5

Genes annotated directly: involved in, IEA (28):
MPP10, DIM1, DBP10, DBP9, SNU13, BRX1, DIS3, RPS12, NUG1, BUD21, UTP25, UTP18, EFG1, SSF2, FYV7, UTP13, RPL8B, TSR3, ROK1, MAK5, RPF2, RPF1, SPB1, LAS1, RPL8A,
RRP15, SSF1, NOB1

Complexes and other annotated entities (2):
- LSM2-8 complex: involved in, IMP PMID:12438310
- PeBoW complex: involved in, IDA PMID:18448671

Further genes annotated to more specific terms (227):
BCD1, BMS1, BMT5, BMT6, BUD22, CDC4, CSL4, DBP6, DBP7, DHR2, DIP2, DXO1, ECM16, ENP2, ESF2, FAF1, FAL1, FAP7, FCF1, FCF2, FUN12, GAR1, GEP3, GSP1, HCR1,
HIT1, HRA1, KRE33, KRI1, LCP5, LOC1, LRP1, MAK11, MAK16, MPP6, MRH4, MRM1, MRM2, MTR3, MTR4, NAN1, NIP7, NOP12, NOP19, NOP2, NOP4, NOP8, NOP9, NSA2, PNO1,
POP8, PUS5, PUS6, PUS7, PUS9, PWP2, RAI1, RBP95, RCM1, REX2, REX3, RIB2, RIO1, RIO2, RLP7, RMP1, RNH70, RPL14A, RPL14B, RPL15A, RPL15B, RPL16A, RPL16B, RPL17A, RPL17B,
RPL35A, RPL35B, RPL36A, RPL36B, RPL37A, RPL37B, RPL7A, RPL7B, RPS0A, RPS0B, RPS11A, RPS11B, RPS13, RPS14A, RPS14B, RPS16A, RPS16B, RPS18A, RPS18B, RPS19A, RPS19B, RPS1A, RPS1B, RPS20, RPS21A,
RPS21B, RPS23A, RPS23B, RPS24A, RPS24B, RPS26A, RPS26B, RPS28A, RPS28B, RPS29A, RPS29B, RPS31, RPS5, RPS6A, RPS6B, RPS8A, RPS8B, RPS9A, RPS9B, RRP12, RRP4, RRP40, RRP42, RRP43, RRP45,
RRP46, RRP6, RRP9, RRS1, SAS10, SGD1, SKI6, SLX9, SNF6, SNI445, SNR10, SNR11, SNR128, SNR13, SNR161, SNR17A, SNR17B, SNR189, SNR190, SNR191, SNR24, SNR3, SNR31, SNR32, SNR33,
SNR34, SNR35, SNR36, SNR37, SNR39B, SNR4, SNR40, SNR41, SNR42, SNR43, SNR44, SNR45, SNR46, SNR47, SNR48, SNR49, SNR5, SNR50, SNR51, SNR52, SNR53, SNR54, SNR55, SNR56, SNR57,
SNR58, SNR59, SNR60, SNR61, SNR62, SNR63, SNR64, SNR65, SNR66, SNR67, SNR68, SNR69, SNR70, SNR71, SNR72, SNR73, SNR74, SNR75, SNR76, SNR77, SNR78, SNR79, SNR8, SNR80, SNR81,
SNR82, SNR83, SNR84, SNR85, SNR86, SNR87, SNR9, SNU66, SOF1, SPB4, TOM1, TRM112, TSR1, TSR2, TSR4, URB1, UTP10, UTP20, UTP23, UTP30, UTP4, UTP5, UTP6, UTP7, UTP8,
UTP9, YMR265C
